# defense response to bacterium

Organism: Dictyostelium discoideum
Source: Gene Ontology annotations
Aspect: biological process
Evidence codes: HDA high-throughput direct assay; IDA direct assay; IEA electronic annotation; IGI genetic interaction; IMP mutant phenotype

Reactions triggered in response to the presence of a bacterium that act to protect the cell or organism.

Genes annotated directly (48):
- gluA (beta glucosidase): involved in, HDA PMID:39377588
- ctsB (cathepsin B precursor): acts upstream of or within, HDA PMID:39377588
- corA (WD-40 repeat-containing protein): acts upstream of or within, IMP PMID:12761143
- plbF (phospholipase B-like protein): acts upstream of or within, HDA PMID:39377588
- plbE (phospholipase B-like protein): involved in, HDA PMID:39377588
- hspA (chaperonin 60): acts upstream of, IMP PMID:19638422
- atg5 (autophagy protein 5): involved in, IDA PMID:25646440
- atg7 (E1-like enzyme family protein): involved in, IDA PMID:25646440
- noxB (flavocytochrome b large subunit): acts upstream of or within, IGI with noxC, noxA PMID:26927887
- DDB_G0279183 (P-type ATPase): involved in, IMP PMID:21040356
- DDB_G0275107 (hypothetical protein): involved in, HDA PMID:39377588
- plbA (phospholipase B): acts upstream of or within, HDA PMID:39377588
- phg1a (TM9 protein A): acts upstream of or within, IMP PMID:16367873
- DDB_G0286079 (hypothetical protein): involved in, HDA PMID:39377588
- DDB_G0290333 (hypothetical protein): acts upstream of or within, HDA PMID:39377588
- DDB_G0272785 (hypothetical protein): acts upstream of or within, HDA PMID:39377588
- pldZ (phospholipase D3): acts upstream of or within, HDA PMID:39377588
- DDB_G0286291 (hypothetical protein): acts upstream of or within, HDA PMID:39377588
- DDB_G0271242 (hypothetical protein): acts upstream of or within, HDA PMID:39377588
- ctsZ (cathepsin Z precursor): involved in, HDA PMID:39377588
- noxA (flavocytochrome b large subunit): acts upstream of or within, IGI with noxC, noxB PMID:26927887 | involved in, IEA
- nramp1 (natural resistance-associated macrophage protein): involved in, IMP PMID:28680861
- DDB_G0291344 (carboxylesterase, type B family protein): involved in, HDA PMID:39377588
- kil1 (hypothetical protein): acts upstream of or within, IGI with phg1a PMID:16367873; IMP PMID:16367873
- atg1 (ULK family protein kinase): acts upstream of or within, IMP PMID:25646440
- rab14 (Rab GTPase): involved in, IEA
- gaa (alpha-glucoside hydrolase): acts upstream of or within, HDA PMID:39377588
- DDB_G0275815 (natural resistance-associated macrophage protein): involved in, IMP PMID:28680861
- DDB_G0283629 (cation diffusion facilitator family protein): acts upstream of or within, IDA PMID:33531393
- poxA (animal heme peroxidase family protein): acts upstream of or within, IMP PMID:29242189
- cfaD (cathepsin L-like proteinase): involved in, HDA PMID:39377588
- DDB_G0286651 (saposin B domain-containing protein): acts upstream of or within, HDA PMID:39377588
- manA (hypothetical protein): acts upstream of or within, HDA PMID:39377588
- ctsD (cathepsin D): acts upstream of or within, HDA PMID:39377588
- racH (Rho GTPase): acts upstream of or within, IMP PMID:19325115
- erkA (ERK subfamily protein kinase): involved in, IDA PMID:19748467
- noxC (flavocytochrome b large subunit): acts upstream of or within, IGI with noxB, noxA PMID:26927887
- DDB_G0270070 (phospholipase D): acts upstream of or within, HDA PMID:39377588
- DDB_G0270074 (hypothetical protein): involved in, HDA PMID:39377588
- nagA (glycoside hydrolase family 20 protein): acts upstream of or within, HDA PMID:39377588
- DDB_G0293014 (hypothetical protein): involved in, HDA PMID:39377588
- cprD (cysteine protease 4): acts upstream of or within, HDA PMID:39377588
- tirA (Toll-Interleukin receptor domain-containing protein): acts upstream of or within, IMP PMID:26927887
- amyA (hypothetical protein): acts upstream of or within, HDA PMID:39377588
- DDB_G0282067 (cation diffusion facilitator family protein): acts upstream of or within, IDA PMID:33531393
- comA (actin binding protein): acts upstream of or within, IMP PMID:12008915
- V4-7 (peptidase S8 and S53 domain-containing protein): acts upstream of or within, HDA PMID:39377588
- DDB_G0286307 (hypothetical protein): acts upstream of or within, HDA PMID:39377588

Further genes annotated to more specific terms (32):
DDB_G0270248 alyA osbH DDB_G0291113 DDB_G0292878 alyD-1 lmpA DDB_G0268890 tsg101 DDB_G0279705 alyB alyC atg8 modA grlL DDB_G0292508 DDB_G0281639 Dd5P4 DDB_G0290971 DDB_G0282153 sapA1 vps13F sdhA pip5k3 DDB_G0279713
cadA DDB_G0274967 drkD sapA DDB_G0284339 alyD-2 alyL

Identifier: GO:0042742
Synonyms: defence response to bacteria; defence response to bacterium; defense response to bacteria
Parent terms: is a defense response; is a response to bacterium
Child terms with annotated genes: defense response to Gram-negative bacterium (30); defense response to Gram-positive bacterium (12)
